# oxytocin receptor activity

Organism: Macaca mulatta
Source: Gene Ontology annotations
Aspect: molecular function
Evidence codes: IBA biological aspect of ancestor; IEA electronic annotation; ISS sequence or structural similarity

Combining with oxytocin to initiate a change in cell activity.

Genes annotated directly (1):
- OXTR (oxytocin receptor): enables, IBA; IEA; ISS

Identifier: GO:0004990
Parent terms: is a G protein-coupled peptide receptor activity
